Organism: Homo sapiens
Source: GenCC gene-disease validity submissions

Genes (1):
- CNNM4 (cyclin and CBS domain divalent metal cation transport mediator 4): definitive (autosomal recessive, Ambry Genetics); definitive (autosomal recessive, ClinGen) PMID:19200525 PMID:19200527; strong (autosomal recessive, Labcorp Genetics (formerly Invitae)) PMID:19200525 PMID:19200527; supportive (autosomal recessive, Orphanet) PMID:19200525 PMID:24194943; 1 more

Disease: Jalili syndrome
Identifier: MONDO:0009007
